Organism: Homo sapiens
Source: Orphanet rare diseases and associated genes

Associated genes (1):
- ADA (adenosine deaminase): disease-causing germline mutation(s)

Disease: T-B-NK- severe combined immunodeficiency due to adenosine deaminase deficiency
Severe combined immunodeficiency (SCID) due to adenosine deaminase (ADA) deficiency is a form of SCID characterized by profound lymphopenia and very low immunoglobulin levels of all isotypes resulting in severe and recurrent opportunistic infections.
Identifier: ORPHA:277
Parent terms: is a Disorder of purine metabolism; is a T-B-NK- severe combined immunodeficiency; is a T-B- severe combined immunodeficiency
